Organism: Homo sapiens
Source: Enrichr library Rummagene kinases
Set type: gene sets mined from supplementary tables of open-access papers
Resource: https://rummagene.com/

Genes (31):
ARFRP1, AXIN2, BRCA1, CCND2, CDK4, CHEK2, CUL1, EGFR, ERCC1, EZH2, FGF10, FGFR4, GLI1, GSK3A, IL7R, KAT6A, LRP1B, MDM4, MSH6, NFE2L2, NTRK2, PDGFRB, POLE, PTCH2, RB1,
SDHD, SMAD4, SRC, THRA, TYMS, XRCC4

Set: PMC7000332-main.nxml--ABL2 ABL2
Study: PMC7000332
